mmu-miR-12203-5p
Mus musculus, DIANA-TarBase v9

Targets supported by HITS-CLIP (1):
- Taf15 (TATA-box binding protein associated factor 15)
